Organism: Saccharomyces cerevisiae S288C
Source: Gene Ontology annotations
Aspect: biological process
Evidence codes: IBA biological aspect of ancestor; IDA direct assay; IEA electronic annotation; IGI genetic interaction; IMP mutant phenotype

Genes annotated directly (20):
- SRB5 (Srb5p): involved in, IMP PMID:23476016
- DBP2 (DEAD-box ATP-dependent RNA helicase DBP2): involved in, IDA PMID:30902808
- NRD1 (Nrd1 complex RNA-binding subunit): involved in, IEA
- FKH1 (forkhead family transcription factor FKH1): involved in, IGI with FKH2 PMID:12702877; IMP PMID:12702877
- SSU72 (RNA polymerase II subunit A C-terminal domain phosphatase): involved in, IMP PMID:12660165; IMP PMID:22235117; IBA
- ESS1 (peptidylprolyl isomerase ESS1): involved in, IMP PMID:14704159; IGI with PCF11 PMID:19854134; IGI with NRD1 PMID:19854134; IMP PMID:19854134; 1 more
- YSH1 (cleavage polyadenylation factor subunit YSH1): involved in, IMP PMID:18971324
- CFT1 (cleavage/polyadenylation factor CFT1): involved in, IMP PMID:12145212
- RPO21 (DNA-directed RNA polymerase II core subunit RPO21): involved in, IBA
- MPE1 (cleavage polyadenylation factor subunit MPE1): involved in, IDA PMID:35584695
- REB1 (DNA-binding protein REB1): involved in, IMP PMID:25479637
- ISW1 (chromatin-remodeling ATPase ISW1): involved in, IGI with CHD1 PMID:12504018; IGI with ISW2 PMID:12504018; IEA
- RPB3 (DNA-directed RNA polymerase II core subunit RPB3): involved in, IMP PMID:16537912
- PCF11 (Pcf11p): involved in, IDA PMID:12727883; IDA PMID:15998810; IMP PMID:15998810; IEA
- RNT1 (ribonuclease III): involved in, IBA
- ISW2 (DNA translocase): involved in, IGI with ISW1 PMID:12504018; IGI with CHD1 PMID:12504018; IEA
- SUB1 (chromatin-binding transcription coactivator SUB1): involved in, IGI with RNA15 PMID:11389848
- CHD1 (chromatin-remodeling ATPase CHD1): involved in, IGI with ISW1 PMID:12504018; IGI with ISW2 PMID:12504018; IMP PMID:12504018
- RPB11 (DNA-directed RNA polymerase II core subunit RPB11): involved in, IMP PMID:16537912
- SEN1 (DNA/RNA helicase SEN1): involved in, IMP PMID:17157256; IBA

Further genes annotated to more specific terms (14):
CFT2, REF2, PTI1, RAT1, YTH1, PFS2, GLC7, PAP1, SYC1, NAB3, RAI1, FIP1, SWD2, PTA1

GO term: termination of RNA polymerase II transcription
A transcription termination process that completes the production of a primary RNA polymerase II transcript.
Identifier: GO:0006369
Synonyms: RNA 3'-end formation by RNA polymerase II; RNA polymerase II transcription termination; transcription termination from Pol II promoter; transcription termination from RNA polymerase II promoter
Parent terms: is a DNA-templated transcription termination; part of transcription by RNA polymerase II
Child terms with annotated genes: termination of RNA polymerase II transcription, poly(A)-coupled (18); termination of RNA polymerase II transcription, exosome-dependent (7)
